Phenotype: cerebellum hypoplasia
Species: Mus musculus
Database: Mouse Genome Informatics, Mammalian Phenotype annotations of single-gene genotypes
Description: decrease in the number of normal cells in normal arrangement in the cerebellum, typically resulting in decreased size
Identifier: MP:0000851
Synonyms: cerebellar hypoplasia; hypoplastic cerebellum; reduced cerebellum cellularity
Parent terms: is a small cerebellum

Genes whose perturbation gives this phenotype (23):
- Ahi1 (Abelson helper integration site 1): Ahi1<tm1Jgg>/Ahi1<tm1Jgg> PMID:21623382
- Bmi1 (Bmi1 proto-oncogene, polycomb ring finger): Bmi1<tm1Brn>/Bmi1<tm1Brn> PMID:18366140
- Cacna1a (calcium channel, voltage-dependent, P/Q type, alpha 1A subunit): Cacna1a<tg-rol>/Cacna1a<tg-rol>
- Chd7 (chromodomain helicase DNA binding protein 7): Chd7<Gt(XK403)Byg>/Chd7<+> PMID:29168327
- Chmp1a (charged multivesicular body protein 1A): Chmp1a<Gt(XC472)Byg>/Chmp1a<Gt(XC472)Byg> PMID:30044992
- Clcc1 (chloride channel CLIC-like 1): Clcc1<m1J>/Clcc1<m1J> PMID:25698737
- Cstb (cystatin B): Cstb<tm1Rm>/Cstb<tm1Rm> PMID:9806543
- Ctnna2 (catenin alpha 2): Ctnna2<cdf>/Ctnna2<cdf> PMID:9060409
- Dab1 (disabled 1): Dab1<scm-3J>/Dab1<scm-3J>; Dab1<scm-6J>/Dab1<scm-6J>
- Erbb3 (erb-b2 receptor tyrosine kinase 3): Erbb3<tm1Gne>/Erbb3<tm1Gne> PMID:9362461
- Fzd4 (frizzled class receptor 4): Fzd4<tm1Nat>/Fzd4<tm1Nat> PMID:11425903
- Kif14 (kinesin family member 14): Kif14<lag>/Kif14<lag> PMID:23308235
- Mast1 (microtubule associated serine/threonine kinase 1): Mast1<em1Dak>/Mast1<+> PMID:30449657
- Polr3gl (polymerase (RNA) III (DNA directed) polypeptide G like): Polr3gl<tm1Rgr>/Polr3gl<tm1Rgr> PMID:32576691
- Pura (purine rich element binding protein A): Pura<tm1Kkh>/Pura<tm1Kkh> PMID:12972605
- Rpgrip1l (Rpgrip1-like): Rpgrip1l<tm1Urt>/Rpgrip1l<tm1Urt> PMID:17558409
- Shh (sonic hedgehog signaling molecule): Shh<tm1.1Rseg>/Shh<tm1.1Rseg> PMID:19287388; Shh<tm1Amc>/Shh<tm1.1Rseg> PMID:19287388
- Slc25a46 (solute carrier family 25, member 46): Slc25a46<atc>/Slc25a46<atc> PMID:28376086
- Trp53 (transformation related protein 53): Trp53<tm1.1Tldo>/Trp53<tm1.1Tldo> PMID:23770245
- Wwox (WW domain-containing oxidoreductase): Wwox<em1Mald>/Wwox<em1Mald> PMID:36828035
- Zfp423 (zinc finger protein 423): Zfp423<nur12>/Zfp423<Gt(XH542)Byg> PMID:17151198
- Zic1 (zinc finger protein of the cerebellum 1): Zic1<tm1Jaru>/Zic1<tm1Jaru> PMID:9412507
- Zic4 (zinc finger protein of the cerebellum 4): Zic4<tm2Kjmi>/Zic4<+> PMID:15338008
